# platelet-derived growth factor receptor signaling pathway

Organism: Canis lupus familiaris
Source: Gene Ontology annotations
Aspect: biological process
Evidence codes: IBA biological aspect of ancestor; IEA electronic annotation; ISS sequence or structural similarity

The series of molecular signals initiated by a ligand binding to a platelet-derived growth factor receptor on the surface of a target cell, and ending with the regulation of a downstream cellular process, e.g. transcription.

Genes annotated directly (2):
- PDGFB (platelet derived growth factor subunit B): involved in, IEA; ISS
- PDGFRB (platelet derived growth factor receptor beta): involved in, IEA; ISS

Genes annotated directly: involved in, IEA (7):
IQGAP1, PTPRJ, FER, PDGFRA, PDGFRL, ABL1, NR4A3

Genes annotated directly: involved in, IBA; IEA (5):
PLAT, PDGFA, A0A8I3MXZ2, PDGFD, PDGFC

Further genes annotated to more specific terms (3):
- VEGFA (vascular endothelial growth factor A)
- LOX (lysyl oxidase)
- PTPN1 (protein tyrosine phosphatase non-receptor type 1)

Identifier: GO:0048008
Synonyms: PDGF receptor signaling pathway; PDGF receptor signalling pathway; PDGFR signaling pathway
Parent terms: is a cell surface receptor protein tyrosine kinase signaling pathway
Child terms with annotated genes: platelet-derived growth factor receptor-alpha signaling pathway (1); platelet-derived growth factor receptor-beta signaling pathway (5); VEGF-activated platelet-derived growth factor receptor signaling pathway (3)
